Organism: Xenopus tropicalis
Source: Gene Ontology annotations
Aspect: cellular component
Evidence codes: IBA biological aspect of ancestor

Genes annotated directly (1):
- noc2l (NOC2-like nucleolar associated transcriptional repressor): part of, IBA

GO term: Noc1p-Noc2p complex
A heterodimer associated with 90S and 66S preribosomes. Predominantly, but not exclusively, nucleolar; involved in ribosomal large subunit biogenesis.
Identifier: GO:0030690
Parent terms: is a Noc complex; part of 90S preribosome; part of preribosome, large subunit precursor
